Organism: Homo sapiens
Source: Harmonizome dataset GlyGen Glycosylated Proteins
Set type: glycan
Association: protein-ligand (chemical) associations curated from protein association studies
Measurement: association by literature curation

Genes (137):
FMOD ERAP2 ADGRL4 CD44 B3GNT2 ITIH1 POSTN BMP1 C5 COL6A3 CD68 FBN2 A2M LTBP2 RPN2 LOX CDH13 FGB HGFAC PIK3IP1 OLFML3 FCGBP CNTN4 SELENOP PXDN
MRC2 MPZL1 ENTPD2 ADGRG6 WFDC2 CD47 DSC2 JCHAIN FBN1 SERPINA1 APOD LAMC1 LAMA1 LRG1 TUBE1 IGHG2 CLU THBS1 LAMA4 MAP10 FGA NRG1 BUB1B IGF2R ALCAM
SERPINA3 ACE LAMA2 AZGP1 CEL YIPF3 KLK3 SORT1 PODN ANGPTL2 LTF MATN4 IGHM TMED7 FBN3 HPX CPN2 PTGDS LRP1 PTGFRN LAMP2 HSPG2 PLD4 PRELP LAIR1
MRC1 SORL1 MMP1 ASPN LUM APOH VWF DCN PSAP EPCAM C2 ABI3BP CD59 NCAM1 SEMA6A COL14A1 PTPRM NCAN LAMB1 EPB41L3 ROBO4 PIGR FN1 NAV2 CFH
SEMA3F COL6A2 MET TNC SPARC TENM2 GLG1 COL6A6 NAGLU MSLN PLXNB2 VPS13A GGH CSN1S1 MFAP4 HP COL12A1 UMOD BGN CEACAM1 F3 PTK7 SERPINA7 LAMP1 DSG2
THBS2 CFHR3 NFASC LAMA5 AHSG IGSF8 ST3GAL1 THBS3 PEAK1 DNAH11 ENPP1 IGHG4

Gene set: G25418HZ
Link: https://glygen.org/glycan/G25418HZ
